Organism: Homo sapiens
Source: miEAA, NPInter mature

microRNAs (1):
- hsa-miR-106a-3p

microRNA set: RP11-30P6.6
